Organism: Caenorhabditis elegans
Source: WormBase phenotype annotations

Genes whose perturbation gives this phenotype (1):
- acdh-11 (Acyl-CoA dehydrogenase family member 11): (allele) WBPaper00046830

Phenotype: membrane fluidity increased
Animals exhibit increased fluidity of cell membranes, compared to control animals.
Identifier: WBPhenotype:0002361
Parent terms: is a membrane fluidity variant
